# Lymphoma, Follicular, Grade 3

Organism: Homo sapiens
Source: DisGeNET, all sources
Class: Neoplastic Process

Score 0.3 or more (15):
BCL2, ATP6V1B2, ATP6AP1, CREBBP, EBF1, EZH2, KDSR, IFNA2, MTHFR, MTR, MYD88, TNFAIP3, TYMS, KMT2D, RRAGC

Score below 0.1, mostly text-mined (1):
- BCL6 (BCL6 transcription repressor)

UMLS: C1956131
